Organism: Homo sapiens
Source: Enrichr library Rare Diseases GeneRIF Gene Lists
Set type: genes associated with a disease
Resource: https://www.ncbi.nlm.nih.gov/gene/about-generif

Genes (28):
AP1S2 ARMC9 BUB1B CCDC22 CEP55 CPT2 ERF FLNA FOXC1 GJB2 HGF HYLS1 LAMC1 MET MID1 NEK8 NID1 POMT2 PPP1CB SIL1 SPAST STAT3 USP9X WASHC5 ZIC1
ZIC2 ZIC4 ZIC5

Gene set: Dandy-Walker complex
